Organism: Schizosaccharomyces pombe
Source: Gene Ontology annotations
Aspect: molecular function
Evidence codes: IEA electronic annotation

Genes annotated directly (1):
- tyw1 (wybutosine biosynthesis protein Tyw1): enables, IEA

GO term: tRNA-4-demethylwyosine synthase activity
Catalysis of the reaction: pyruvate + S-adenosyl-L-methionine + N1-methylguanine37 in tRNAPhe = L-methionine + 5'-deoxyadenosine + carbon dioxide + H2O + 4-demethylwyosine37 in tRNAPhe.
Identifier: GO:0102521
Parent terms: is a oxo-acid-lyase activity; is a catalytic activity, acting on a tRNA
